GABPB2 (GA binding protein transcription factor subunit beta 2)
Homo sapiens, TFLink, small- and large-scale evidence

Targets (1):
- RPS3A (ribosomal protein S3A)
